Organism: Homo sapiens
Source: Harmonizome dataset DisGeNET Gene-Disease Associations
Set type: disease
Association: gene-disease associations curated from genetic association studies
Measurement: genetic association by data aggregation from genome-wide association and other genetic association studies

Genes (54):
COX8A MGAT2 EXT2 ALG9 MPI PCSK9 SLC35C1 SERPINC1 TMEM11 SLC35A2 DDOST ALG1 ALG6 COG8 MPDU1 ST3GAL5 GYPE OTC ALG3 SRD5A3 COG7 B4GALT1 COG1 LEMD3 ALG12
ATP6V0A2 VMA12 RFT1 SSR4 STT3A PMM1 GYPB DOLK AHCY ALG8 SLC35A1 GYPA OGA ITGB2 TAT LAD1 PMM2 FUT4 B4GALT7 MAN1A1 DPAGT1 MOGS DPM1 COG6 ALG13
ICAM1 STT3B DHCR7 DLD

Gene list: Congenintal Disorder Of Glycosylation
Link: https://www.disgenet.org/browser/0/1/0/C1865145
